Organism: Homo sapiens
Source: TFLink, small- and large-scale evidence (part 2 of 2)

Targets, continued:
MTM1, MTMR10, MTMR11, MTMR14, MTMR4, MTNAP1, MTO1, MTOR, MTPAP, MTR, MTRES1, MTRF1, MTRF1L, MTRR, MTURN, MUC1, MUTYH, MVK, MXI1, MYADM, MYB, MYBL2, MYBPC1, MYBPHL, MYG1,
MYH14, MYL12A, MYL12B, MYL4, MYL6, MYL6B, MYNN, MYO10, MYO15B, MYO18A, MYO1B, MYO6, MYO9B, MYOF, MYORG, MZF1, MZT1, N4BP1, N4BP2, NAA10, NAA20, NAA25, NAA38, NAA40, NAA50,
NAA60, NAB2, NABP2, NADK, NADK2, NAE1, NAGK, NAGPA, NAIF1, NALCN, NANOS3, NANP, NAPA, NAPEPLD, NBDY, NBEAL1, NBEAL2, NBL1, NBPF1, NCAPD2, NCDN, NCK1, NCOA1, NCOA3, NCOA4,
NCOA6, NCOA7, NCOR2, NCSTN, NDC1, NDC80, NDE1, NDEL1, NDRG1, NDST1, NDST2, NDUFA12, NDUFA2, NDUFA5, NDUFA9, NDUFAF5, NDUFAF7, NDUFB1, NDUFB5, NDUFB6, NDUFB7, NDUFB8, NDUFB9, NDUFC2, NDUFC2-KCTD14,
NDUFS2, NDUFS5, NDUFS6, NDUFS7, NDUFV3, NECAP1, NECTIN2, NECTIN3, NEDD4, NEDD4L, NEDD8, NEDD8-MDP1, NEIL1, NEK11, NEK2, NEK6, NEK7, NEK8, NELFB, NEMP1, NENF, NEU1, NEURL2, NFAT5, NFATC3,
NFE2, NFE2L2, NFIA, NFIC, NFIX, NFKBIA, NFKBIB, NFKBIL1, NFYB, NGDN, NGLY1, NHLRC2, NHS, NHSL3, NIBAN1, NIBAN2, NIF3L1, NIP7, NIPBL, NISCH, NIT2, NKAIN1, NKIRAS1, NKIRAS2, NLGN2,
NLK, NLRC5, NLRX1, NMD3, NME1, NME2, NME7, NMNAT1, NMRAL1, NMRK1, NMT1, NNMT, NNT, NOB1, NOCT, NOL11, NOL4L, NOL7, NOL8, NONO, NOP10, NOP14, NOP2, NOP58, NOS3,
NOSIP, NOX5, NPAT, NPC2, NPDC1, NPHP4, NPL, NPLOC4, NPM1, NPR1, NPRL2, NPRL3, NPTN, NQO1, NQO2, NR1D1, NR1D2, NR1H2, NR1H3, NR2C2AP, NR2E3, NR2F2, NR2F6, NR4A1, NR6A1,
NRBF2, NRBP1, NRDC, NREP, NRG4, NRP1, NRSN2, NSG2, NSMAF, NSMF, NSUN4, NSUN6, NT5C3A, NT5DC1, NT5DC2, NT5DC3, NTAN1, NTHL1, NTS, NUAK2, NUBP1, NUBPL, NUCB1, NUCB2, NUCKS1,
NUDCD1, NUDCD3, NUDT13, NUDT2, NUDT22, NUDT9, NUMA1, NUP107, NUP155, NUP188, NUP214, NUP42, NUP43, NUP50, NUP85, NUP88, NUSAP1, NUTM1, NVL, NXN, OAS1, OAS3, OAT, OBSL1, OCEL1,
OCIAD1, ODAD1, ODAD3, ODAD4, ODF2, ODF2L, ODR4, OGA, OGFOD1, OGFOD2, OGT, OLR1, OMA1, OMG, OPLAH, ORC1, ORC5, ORC6, ORMDL2, ORMDL3, OSBPL2, OSBPL7, OSBPL8, OSBPL9, OSCP1,
OSER1, OSGEP, OSGEPL1, OSGIN1, OSMR, OSTF1, OTUB1, OTUD3, OTUD7B, OTULIN, OTX1, OXA1L, OXCT1, OXNAD1, OXR1, P2RY6, P3H1, P4HA2, P4HB, P4HTM, PA2G4, PABPC1, PABPN1, PACC1, PACS1,
PACSIN3, PADI4, PAF1, PAFAH1B3, PAFAH2, PAIP1, PAK1, PAK1IP1, PAK6, PALB2, PALD1, PALM, PANK1, PANK3, PANK4, PAPOLA, PAQR4, PAQR8, PARD6B, PARK7, PARL, PARN, PARP16, PARP2, PARP3,
PARP6, PARP9, PARVA, PASK, PAWR, PAX6, PAXBP1, PAXIP1, PAXX, PBK, PBLD, PBRM1, PBX1, PC, PCCA, PCDH1, PCDH12, PCDH7, PCED1A, PCF11, PCGF5, PCID2, PCK2, PCLAF, PCM1,
PCMTD2, PCSK1, PCSK4, PCTP, PCYOX1L, PCYT1A, PDCD10, PDCD11, PDCD6, PDCD6IP, PDCD7, PDE12, PDE4C, PDE5A, PDE6D, PDE8A, PDGFRB, PDHX, PDIA5, PDK4, PDSS2, PDXDC1, PDXK, PDZD2, PEDS1,
PEDS1-UBE2V1, PEG10, PEMT, PER1, PER3, PES1, PEX1, PEX11B, PEX16, PEX19, PEX3, PEX39, PEX5, PEX5L, PFAS, PFDN4, PFDN6, PFKM, PGAM5, PGBD2, PGBD3, PGC, PGD, PGGT1B, PGK1,
PGM1, PGM2L1, PGP, PGPEP1, PHACTR4, PHAF1, PHB1, PHC2, PHC3, PHF1, PHF11, PHF12, PHF13, PHF19, PHF23, PHF3, PHF6, PHGDH, PHIP, PHKA2, PHKB, PHKG2, PHLDA3, PHLDB1, PHLDB2,
PHLPP1, PHPT1, PHRF1, PI16, PI3, PI4KB, PIAS3, PIERCE2, PIF1, PIGA, PIGBOS1, PIGL, PIGP, PIGU, PIGV, PIGZ, PIK3AP1, PIK3C2A, PIK3C2B, PIK3R1, PIK3R2, PIK3R3, PIMREG, PIN4, PIP4K2B,
PIP4P1, PIP4P2, PIP5K1A, PIP5KL1, PIPOX, PIR, PISD, PITHD1, PITPNC1, PITX1, PIWIL2, PJA2, PJVK, PKLR, PKM, PKMYT1, PKN3, PKNOX1, PLAAT2, PLAAT3, PLAAT5, PLAT, PLAUR, PLB1, PLCXD2,
PLD1, PLD3, PLEK2, PLEKHA5, PLEKHA6, PLEKHA7, PLEKHG4, PLEKHG5, PLEKHH1, PLEKHH3, PLEKHJ1, PLEKHM1, PLK1, PLK3, PLOD1, PLOD3, PLS1, PLSCR2, PLSCR4, PLXDC1, PLXNB1, PM20D2, PMM2, PMP22, PMS2,
PMVK, PNISR, PNKD, PNN, PNO1, PNP, PNPLA1, PNPLA2, PNPLA6, PNPLA7, PNPLA8, PNRC1, POC1A, POC1B, POFUT4, POGLUT2, POGZ, POLD1, POLE3, POLG, POLR1A, POLR1B, POLR1D, POLR1G, POLR1H,
POLR2A, POLR2I, POLR2L, POLR2M, POLR3A, POLR3E, POLR3GL, POLR3K, PON2, POP1, POP7, POR, PORCN, PPAN, PPCDC, PPCS, PPFIA1, PPFIA3, PPHLN1, PPIA, PPIB, PPIC, PPIH, PPIL3, PPL,
PPM1D, PPM1L, PPM1N, PPOX, PPP1R12A, PPP1R12B, PPP1R12C, PPP1R13L, PPP1R15A, PPP1R18, PPP1R21, PPP1R27, PPP1R36, PPP1R37, PPP1R3D, PPP1R7, PPP1R8, PPP2R2A, PPP2R5A, PPP2R5B, PPP2R5E, PPP3CA, PPP3CC, PPP3R1, PPP4R1,
PPP4R3B, PPP6C, PPP6R3, PPRC1, PPT1, PPT2, PPWD1, PQBP1, PRADC1, PRAG1, PRC1, PRCC, PRCP, PRDM10, PRDX1, PRDX2, PRDX5, PRDX6, PRELID2, PRELID3B, PREP, PREPL, PREX1, PRICKLE4, PRIM2,
PRKAA1, PRKAA2, PRKAB2, PRKAG2, PRKCA, PRKCE, PRKCI, PRKCSH, PRKD1, PRKD2, PRKDC, PRKRA, PRMT1, PRMT5, PRMT7, PRMT9, PROKR1, PROSER3, PRPF19, PRPF3, PRPF31, PRPF38B, PRPF39, PRPF40A, PRPF40B,
PRPSAP1, PRPSAP2, PRR11, PRR12, PRR13, PRR14, PRR3, PRR5, PRR7, PRRC2A, PRRC2C, PRRG4, PRRT1, PRSS22, PRSS33, PRUNE1, PRXL2A, PSAT1, PSIP1, PSMA2, PSMA5, PSMB10, PSMB4, PSMB5, PSMB7,
PSMB9, PSMC2, PSMC3, PSMC3IP, PSMC6, PSMD11, PSMD2, PSMD5, PSMD7, PSMD8, PSMD9, PSME1, PSME2, PSME3, PSME3IP1, PSME4, PSORS1C1, PSPH, PTCD1, PTCD2, PTCD3, PTCH2, PTDSS1, PTDSS2, PTGER4,
PTGES3, PTGES3L, PTGFR, PTGR1, PTGR2, PTGS2, PTK2, PTMS, PTOV1, PTP4A1, PTP4A2, PTPN1, PTPN12, PTPN14, PTPN22, PTPN4, PTPN9, PTPRH, PTPRM, PTPRR, PTRH2, PTS, PUDP, PUM1, PUM2,
PURA, PURB, PURG, PUS3, PYCR1, PYCR2, PYGM, PYROXD2, QSER1, QTRT1, QTRT2, R3HCC1L, R3HDM1, RAB11A, RAB11B, RAB11FIP1, RAB11FIP3, RAB13, RAB18, RAB27A, RAB28, RAB29, RAB30, RAB34, RAB3A,
RAB3GAP2, RAB3IL1, RAB4B, RAB5IF, RAB6A, RABAC1, RABEP2, RABEPK, RABL3, RACGAP1, RACK1, RAD1, RAD23A, RAD23B, RAD50, RAD51, RAD51AP1, RAD51B, RAD51C, RAD52, RAD54B, RAD54L, RAD9A, RADIL, RAE1,
RAET1L, RAF1, RAG2, RAI14, RALBP1, RALGAPB, RALGDS, RALY, RAMAC, RANBP10, RANGAP1, RAP1GDS1, RAP2B, RAPGEF3, RAPGEF6, RAPH1, RARA, RASA1, RASA2, RASGRF1, RASGRP2, RASIP1, RASSF9, RB1, RBBP4,
RBBP5, RBBP6, RBBP8, RBFOX2, RBIS, RBL1, RBM12, RBM15, RBM17, RBM19, RBM22, RBM3, RBM39, RBM41, RBM45, RBM47, RBM6, RBM8A, RBMXL1, RBPJ, RC3H1, RC3H2, RCAN1, RCBTB1, RCC2,
RCN2, RDH10, RDH11, RDH13, REDIC1, REEP6, REL, RELA, RELB, RELT, RETREG3, REV1, REXO2, REXO5, RFC1, RFC2, RFC4, RFFL, RFX1, RFX2, RGL2, RGMB, RGS20, RGS9, RHBDD1,
RHBDD3, RHBDF1, RHBDL2, RHEB, RHEBL1, RHOBTB3, RHOC, RHOD, RHOT1, RHPN1, RHPN2, RIC8B, RICTOR, RIGI, RIMKLB, RIMOC1, RIOK2, RIOK3, RIT1, RITA1, RMC1, RMDN3, RMND1, RMP64, RNASE11,
RNASE4, RNASEH1, RNASEH2C, RNASEK, RNASEK-C17orf49, RNASEL, RND3, RNF10, RNF11, RNF111, RNF121, RNF125, RNF126, RNF13, RNF135, RNF144B, RNF145, RNF149, RNF157, RNF167, RNF169, RNF181, RNF207, RNF212, RNF215,
RNF220, RNF31, RNF39, RNF40, RNF43, RNF5, RNFT2, RNGTT, RNMT, RNPC3, ROBO1, ROBO3, ROM1, ROMO1, ROPN1L, RORC, RP1L1, RPA1, RPA2, RPA3, RPAP1, RPAP2, RPF2, RPGRIP1L, RPH3AL,
RPIA, RPL10, RPL13, RPL13A, RPL15, RPL18, RPL18A, RPL19, RPL22, RPL22L1, RPL23, RPL23A, RPL24, RPL26, RPL27A, RPL35, RPL38, RPL39, RPL4, RPL5, RPL6, RPL9, RPLP1, RPLP2, RPN1,
RPN2, RPP40, RPRD1B, RPS10, RPS12, RPS13, RPS14, RPS15A, RPS17, RPS21, RPS24, RPS26, RPS27, RPS27A, RPS27L, RPS29, RPS3, RPS4X, RPS6KA1, RPS6KA4, RPS6KB2, RPS7, RPSA, RPUSD4, RRAGB,
RRAGC, RRAS, RRAS2, RRBP1, RREB1, RRM2B, RRN3, RRP15, RRP9, RSBN1L, RSF1, RSL24D1, RSRC1, RSRC2, RSRP1, RTEL1, RTEL1-TNFRSF6B, RTKN, RTL8A, RTN2, RTN4, RUBCN, RUNDC1, RUNX1T1, RUNX3,
RUSF1, RXFP4, RXRA, RYR2, S100A10, S100A11, S100A12, S100A14, S100A2, S100Z, SAAL1, SACK1A, SACK1B, SACK1F, SACK1G, SACM1L, SALL4, SAMD12, SAMD13, SAMD4A, SAMD4B, SAPCD2, SAR1B, SARS2, SART1,
SAT1, SAV1, SBK3, SBNO2, SCAF1, SCAF11, SCAF4, SCAMP1, SCAMP2, SCAMP4, SCAMP5, SCAND1, SCAND3, SCFD1, SCG3, SCGB1A1, SCIN, SCLT1, SCMH1, SCNN1A, SCRN2, SCRN3, SCYGR1, SCYL1, SDCBP2,
SDCCAG8, SDHAF2, SDHC, SDR39U1, SEC11A, SEC11C, SEC14L1, SEC22B, SEC24A, SEC24D, SEC61G, SEC62, SEC63, SECISBP2L, SEH1L, SEL1L, SEL1L2, SELENOF, SELENOK, SELENOP, SELENOT, SELENOW, SEMA3A, SEMA3C, SEMA4B,
SEMA7A, SENP1, SEPHS1, SEPHS2, SEPTIN1, SEPTIN6, SEPTIN7, SEPTIN9, SERAC1, SERBP1, SERF2, SERGEF, SERINC4, SERINC5, SERP1, SERPINB1, SERPINH1, SERPINI1, SERTAD2, SESN1, SESN2, SET, SETD1A, SETD2, SETD3,
SETD5, SETD9, SETMAR, SEZ6L2, SF3A2, SF3A3, SF3B3, SF3B4, SFRP5, SFSWAP, SFXN3, SGCE, SGK1, SGK2, SGK3, SGMS1, SGMS2, SGO1, SGPP1, SGTA, SGTB, SH2B3, SH2D3A, SH2D5, SH2D6,
SH2D7, SH3BP5L, SH3D19, SH3GL3, SH3KBP1, SH3RF2, SH3TC1, SHANK2, SHARPIN, SHBG, SHC1, SHC4, SHD, SHF, SHISA5, SHKBP1, SHLD3, SHPK, SHTN1, SIAH1, SIAH2, SIKE1, SIL1, SIN3A, SINHCAF,
SIPA1L3, SIRAL1, SIRAL2, SIRT2, SIRT4, SIRT5, SIRT6, SKA2, SKAP2, SKIC3, SKIL, SKP2, SLAIN2, SLC10A7, SLC11A2, SLC12A3, SLC12A6, SLC12A8, SLC16A1, SLC16A13, SLC17A7, SLC19A2, SLC1A1, SLC1A3, SLC20A1,
SLC20A2, SLC22A23, SLC22A4, SLC22A5, SLC23A1, SLC24A1, SLC25A1, SLC25A11, SLC25A13, SLC25A14, SLC25A19, SLC25A20, SLC25A21, SLC25A24, SLC25A27, SLC25A28, SLC25A35, SLC25A36, SLC25A37, SLC25A38, SLC25A43, SLC25A44, SLC25A45, SLC25A6, SLC26A2,
SLC26A6, SLC26A8, SLC27A2, SLC27A5, SLC2A14, SLC2A4, SLC2A4RG, SLC2A6, SLC2A8, SLC30A5, SLC30A7, SLC33A1, SLC35A2, SLC35A3, SLC35A4, SLC35A5, SLC35B1, SLC35B3, SLC35B4, SLC35F6, SLC35G2, SLC35H1, SLC36A1, SLC38A2, SLC38A6,
SLC38A7, SLC39A1, SLC39A11, SLC39A3, SLC39A8, SLC39A9, SLC3A2, SLC41A2, SLC41A3, SLC45A4, SLC47A2, SLC48A1, SLC49A4, SLC4A1AP, SLC4A2, SLC4A7, SLC4A8, SLC50A1, SLC51B, SLC5A6, SLC60A1, SLC60A2, SLC61A1, SLC66A1, SLC6A6,
SLC7A6, SLC7A6OS, SLC9A1, SLC9A6, SLC9A8, SLC9D1, SLCO4A1, SLF1, SLFN12, SLIRP, SLIRP-OT1, SLK, SLPI, SLX4, SMAD6, SMAGP, SMAP1, SMARCA5, SMARCAD1, SMARCAL1, SMARCC1, SMARCD1, SMARCD2, SMC3, SMCHD1,
SMCR8, SMG1, SMG5, SMG6, SMG7, SMG8, SMIM13, SMIM14, SMIM15, SMIM7, SMIM8, SMKR1, SMPD1, SMPD2, SMS, SMU1, SMURF1, SMURF2, SMYD3, SMYD4, SNAI3, SNAP23, SNAP29, SNAPC3, SNAPC4,
SNAPC5, SNCG, SNF8, SNRNP200, SNRNP25, SNRNP35, SNRNP40, SNRNP48, SNRNP70, SNRPA, SNRPA1, SNRPE, SNRPG, SNTB2, SNUPN, SNX1, SNX12, SNX13, SNX15, SNX16, SNX21, SNX24, SNX29, SNX30, SNX33,
SNX8, SOAT1, SOCS1, SOCS4, SOCS5, SOD1, SON, SOS1, SOST, SOX6, SP1, SP2, SPA17, SPACA5, SPACA9, SPAG4, SPAG5, SPAG9, SPATA1, SPATA17, SPATA2, SPCS1, SPCS2, SPEF2, SPEN,
SPG11, SPG21, SPHK2, SPI1, SPIN2B, SPINK13, SPINK4, SPINT2, SPIRE1, SPIRE2, SPMIP8, SPNS1, SPOCD1, SPOUT1, SPPL2A, SPPL3, SPRED1, SPRED2, SPRING, SPRTN, SPRY2, SPRYD3, SPRYD4, SPRYD7, SPSB2,
SPTA1, SPTAN1, SPTBN2, SPTBN4, SPTLC1, SQSTM1, SREBF2, SREK1IP1, SRGAP1, SRI, SRP19, SRP54, SRRM1, SRRT, SRSF1, SRSF10, SRSF11, SRSF2, SS18, SSBP1, SSBP2, SSC5D, SSH3, SSR2, SSTR1,
SSX2IP, ST3GAL2, ST3GAL5, ST6GAL1, ST6GALNAC1, ST6GALNAC4, STAG1, STAMBPL1, STAP2, STARD10, STARD4, STAT3, STAT4, STAT5A, STAT5B, STAT6, STAU1, STAU2, STEEP1, STIM1, STING1, STK25, STK32C, STK35, STK36,
STK38L, STK4, STK40, STKLD1, STMN3, STMP1, STN1, STOML1, STON2, STPG1, STRADA, STRADB, STRAP, STRIP2, STRN4, STT3A, STX16, STX16-NPEPL1, STX1A, STX3, STX4, STX5, STX7, STXBP1, STXBP3,
STXBP4, STYK1, STYX, SUB1, SUCO, SUFU, SUGCT, SUGP1, SUGP2, SULT2B1, SULT6B1, SUMF1, SUMO1, SUMO2, SUN1, SUPT3H, SUPT4H1, SUPT7L, SUPV3L1, SUV39H1, SVIP, SVOP, SVOPL, SYBU, SYCE2,
SYF2, SYNCRIP, SYNE2, SYNGAP1, SYNGR2, SYNGR4, SYNPO, SYNRG, SYS1, SYS1-DBNDD2, SYT17, SYVN1, TAB3, TADA1, TADA3, TAF11, TAF12, TAF13, TAF15, TAF1A, TAF1D, TAF4, TAF6L, TAF8, TAFA2,
TAFAZZIN, TAGLN2, TALDO1, TANC1, TANK, TAOK1, TAOK2, TAP1, TARBP2, TARDBP, TARS1, TAS1R3, TATDN1, TATDN3, TAX1BP1, TBC1D13, TBC1D15, TBC1D17, TBC1D31, TBC1D32, TBC1D4, TBC1D7, TBC1D8B, TBC1D9, TBCB,
TBCCD1, TBCD, TBK1, TBL1X, TBL1XR1, TBX1, TBX3, TBX6, TBXAS1, TCAIM, TCEA1, TCEA2, TCEAL1, TCEANC, TCEANC2, TCF25, TCHP, TCIRG1, TCP11L2, TCTN1, TCTN3, TDG, TDH, TDP2, TDRD10,
TDRD3, TDRKH, TEAD1, TECPR1, TECR, TEFM, TELO2, TEN1, TENT2, TENT4A, TENT5C, TEPSIN, TERF1, TERF2, TESPA1, TEX14, TEX261, TEX30, TEX9, TFAP2A, TFAP4, TFCP2, TFDP2, TFE3, TFEB,
TFIP11, TFPT, TFR2, TGFB1I1, TGFBR1, TGFBR2, TGFBR3, TGIF1, TGIF2, TGM2, TGOLN2, THADA, THAP10, THAP11, THAP2, THAP5, THAP7, THAP8, THBS4, THEM4, THNSL1, THOC1, THOC5, THOP1, THRAP3,
THSD8, THUMPD1, THYN1, TIAL1, TICRR, TIGD5, TIMELESS, TIMM10, TIMM17A, TIMM17B, TIMM21, TIMM22, TIMM44, TIMM8B, TIMM9, TINF2, TIPARP, TIPE1, TIPIN, TJP1, TJP3, TK1, TK2, TKFC, TKT,
TLCD1, TLE2, TLE6, TLK2, TLL2, TLN2, TLNRD1, TLR1, TLR5, TLR6, TLX3, TM2D1, TM2D3, TM4SF1, TM4SF19, TM4SF4, TM9SF1, TM9SF4, TMBIM1, TMBIM4, TMBIM6, TMCC2, TMCO4, TMED1, TMED10,
TMED4, TMED9, TMEM102, TMEM105, TMEM106B, TMEM106C, TMEM109, TMEM11, TMEM115, TMEM116, TMEM117, TMEM120B, TMEM126A, TMEM127, TMEM131, TMEM134, TMEM138, TMEM144, TMEM150A, TMEM156, TMEM160, TMEM161A, TMEM161B, TMEM164, TMEM165,
TMEM167B, TMEM170A, TMEM18, TMEM183A, TMEM186, TMEM217, TMEM219, TMEM222, TMEM233, TMEM253, TMEM256, TMEM256-PLSCR3, TMEM258, TMEM259, TMEM260, TMEM263, TMEM267, TMEM275, TMEM35B, TMEM37, TMEM38A, TMEM41A, TMEM42, TMEM43, TMEM52,
TMEM59, TMEM62, TMEM63A, TMEM69, TMEM70, TMEM79, TMEM87A, TMEM87B, TMEM9, TMOD1, TMPPE, TMPRSS9, TMSB10, TMSB4X, TMTC2, TMTC3, TNFAIP1, TNFAIP3, TNFSF10, TNFSF13, TNIK, TNK2, TNNI3K, TNPO2, TNRC6B,
TNS1, TNS2, TNS4, TNXB, TOB1, TOE1, TOGARAM1, TOM1L1, TOMM20L, TOMM40, TOMM5, TOMM6, TOP2A, TOP3A, TOPORS, TOR1AIP1, TOR1AIP2, TOR1B, TOR2A, TP53, TP53BP1, TP53I3, TP53INP2, TPBG, TPM1,
TPM3, TPM4, TPP1, TPR, TPX2, TRA2A, TRABD2A, TRAF2, TRAF3IP2, TRAF4, TRAF5, TRAF7, TRAIP, TRAJ23, TRAJ6, TRAJ7, TRAK2, TRANK1, TRAPPC12, TRAPPC13, TRAPPC2L, TRAPPC3, TRAPPC5, TRAPPC9, TRGV3,
TRIAP1, TRIB1, TRIB3, TRIM23, TRIM26, TRIM27, TRIM28, TRIM31, TRIM33, TRIM37, TRIM38, TRIM39, TRIM44, TRIM46, TRIM56, TRIM69, TRIM7, TRIO, TRIP10, TRIP4, TRMT10C, TRMT112, TRMT44, TRMT5, TRNAU1AP,
TROAP, TRPM7, TRPT1, TRPV2, TRPV3, TRUB2, TSACC, TSC2, TSC22D2, TSC22D3, TSC22D4, TSFM, TSHZ1, TSKU, TSLIG1, TSLIG3A, TSNAX, TSNAXIP1, TSPAN1, TSPAN10, TSPAN12, TSPAN19, TSPAN31, TSPAN4, TSR2,
TSTD3P, TTBK1, TTBK2, TTC13, TTC14, TTC23, TTC24, TTC3, TTC31, TTC33, TTC39C, TTC6, TTC7A, TTC9B, TTC9C, TTF2, TTI2, TTK, TTLL1, TTLL11, TTLL3, TTPAL, TTYH2, TUBA1B, TUBA1C,
TUBB2A, TUBG1, TUBGCP3, TUBGCP4, TULP3, TUSC3, TUT1, TXLNA, TXLNG, TXN, TXN2, TXNDC11, TXNDC15, TXNDC5, TXNRD1, TXNRD2, TYK2, TYSND1, TYW3, UAP1, UBA1, UBAC2, UBAP1, UBAP2L, UBASH3A,
UBB, UBC, UBE2A, UBE2B, UBE2C, UBE2D2, UBE2D4, UBE2E2, UBE2O, UBE2Q1, UBE2R2, UBE2S, UBE2T, UBE2V1, UBE2Z, UBE3D, UBE4A, UBE4B, UBIAD1, UBL7, UBLCP1, UBN1, UBN2, UBQLN1, UBQLN4,
UBR1, UBR2, UBR3, UBR4, UBXN1, UBXN2A, UBXN6, UCHL3, UCK2, UCKL1, UCP2, UFC1, UFD1, UFSP2, UGP2, UIMC1, UMAD1, UMPS, UNC13D, UNC45A, UNC79, UNC93B1, UNK, UNKL, UPF3A,
UPP1, UPRT, UQCC3, UQCC5, UQCC6, UQCR10, UQCR11, UQCRC2, UQCRH, UQCRQ, URGCP, UROD, UROS, USF1, USH1C, USHBP1, USP10, USP11, USP15, USP2, USP20, USP22, USP3, USP30, USP32,
USP35, USP39, USP4, USP40, USP42, USP43, USP47, USP48, USP49, USP54, USP6NL, USP8, UST, UTP15, UTP18, UTP20, UTP25, UTP6, UVRAG, VAC14, VAMP4, VAPA, VARS2, VASP, VAT1,
VCPIP1, VDAC2, VEPH1, VEZF1, VGF, VGLL4, VILL, VIM, VIPAS39, VKORC1, VLDLR, VMP1, VPS11, VPS16, VPS26A, VPS26C, VPS33A, VPS35, VPS35L, VPS37B, VPS37C, VPS45, VPS50, VPS51, VPS52,
VPS53, VPS72, VPS9D1, VRK1, VRK2, VRK3, VSIG10, VTI1A, VWA5A, VWA7, VWA8, WARS1, WAS, WASF1, WASF2, WASHC2A, WASHC2C, WBP11, WBP2, WBP2NL, WDFY2, WDFY3, WDHD1, WDPCP, WDR11,
WDR12, WDR19, WDR20, WDR25, WDR27, WDR3, WDR31, WDR35, WDR36, WDR4, WDR45, WDR46, WDR47, WDR5, WDR53, WDR55, WDR59, WDR5B, WDR6, WDR62, WDR64, WDR70, WDR74, WDR77, WDR82,
WDR87, WDR89, WDR93, WFDC3, WHAMM, WHRN, WIPF2, WLS, WNK1, WNK4, WNT2B, WNT9A, WRAP53, WSB1, WSB2, WWC1, WWOX, WWP1, WWTR1, XDH, XPO1, XPO6, XRCC2, XRRA1, XYLB,
YAE1, YAF2, YARS1, YBX3, YIF1A, YIF1B, YIPF6, YJU2, YJU2B, YME1L1, YOD1, YPEL1, YPEL4, YTHDC2, YWHAE, YWHAG, YWHAQ, YWHAZ, YY1, YY1AP1, ZAR1L, ZBED3, ZBED5, ZBED6, ZBED8L,
ZBTB17, ZBTB18, ZBTB20, ZBTB25, ZBTB26, ZBTB35, ZBTB37, ZBTB38, ZBTB4, ZBTB40, ZBTB41, ZBTB8A, ZC2HC1C, ZC3H11A, ZC3H11D, ZC3H12A, ZC3H15, ZC3H7A, ZC3HC1, ZCCHC17, ZCCHC8, ZCRB1, ZCWPW1, ZDHHC12, ZDHHC13,
ZDHHC14, ZDHHC16, ZDHHC18, ZDHHC2, ZDHHC4, ZDHHC5, ZDHHC7, ZER1, ZFAND2B, ZFAND3, ZFAT, ZFC3H1, ZFP64, ZFP91, ZFP91-CNTF, ZFR, ZFYVE1, ZFYVE19, ZFYVE26, ZFYVE28, ZGPAT, ZIC2, ZKSCAN1, ZKSCAN2, ZKSCAN3,
ZMAT5, ZMIZ1, ZMPSTE24, ZMYM6, ZMYND12, ZNF106, ZNF133, ZNF143, ZNF146, ZNF148, ZNF165, ZNF169, ZNF174, ZNF181, ZNF182, ZNF184, ZNF189, ZNF19, ZNF2, ZNF200, ZNF202, ZNF207, ZNF213, ZNF217, ZNF219,
ZNF225, ZNF230, ZNF232, ZNF233, ZNF24, ZNF263, ZNF274, ZNF276, ZNF277, ZNF284, ZNF286A, ZNF292, ZNF318, ZNF32, ZNF326, ZNF331, ZNF335, ZNF337, ZNF354A, ZNF354B, ZNF37A, ZNF384, ZNF385A, ZNF394, ZNF395,
ZNF408, ZNF410, ZNF420, ZNF425, ZNF430, ZNF436, ZNF438, ZNF444, ZNF445, ZNF446, ZNF451, ZNF460, ZNF473, ZNF500, ZNF503, ZNF510, ZNF511, ZNF512, ZNF514, ZNF546, ZNF552, ZNF565, ZNF57, ZNF573, ZNF592,
ZNF598, ZNF605, ZNF609, ZNF619, ZNF622, ZNF629, ZNF641, ZNF644, ZNF646, ZNF655, ZNF668, ZNF672, ZNF674, ZNF687, ZNF688, ZNF689, ZNF692, ZNF697, ZNF706, ZNF713, ZNF740, ZNF747, ZNF749, ZNF76, ZNF764,
ZNF771, ZNF775, ZNF780A, ZNF782, ZNF799, ZNF800, ZNF81, ZNF821, ZNF83, ZNF843, ZNF852, ZNF865, ZNF888, ZNF93, ZNFX1, ZNHIT1, ZNHIT2, ZP3, ZRANB3, ZSCAN2, ZSCAN22, ZSCAN25, ZSCAN29, ZSCAN30, ZSCAN31,
ZSCAN32, ZSCAN5A, ZSWIM3, ZSWIM4, ZSWIM5, ZSWIM7, ZSWIM8, ZW10, ZXDC, ZZZ3

Transcription factor: SMARCC2 (SWI/SNF related BAF chromatin remodeling complex subunit C2)
